Relations of Homo sapiens RNASEH1P1 in curated interaction databases, through Pathway Commons

RNASEH1P1 interacts with COPS5 (BioGRID) [PMID 21145461].